# cerebellar Purkinje cell layer maturation

Organism: Rattus norvegicus
Source: Gene Ontology annotations
Aspect: biological process
Evidence codes: ISO sequence orthology

A developmental process, independent of morphogenetic (shape) change, that is required for the cerebellar Purkinje cell layer to attain its fully functional state. The Purkinje cell layer lies just underneath the molecular layer of the cerebellar cortex. It contains the neuronal cell bodies of the Purkinje cells that are arranged side by side in a single layer. Candelabrum interneurons are vertically oriented between the Purkinje cells. Purkinje neurons are inhibitory and provide the output of the cerebellar cortex through axons that project into the white matter. Extensive dendritic trees from the Purkinje cells extend upward in a single plane into the molecular layer where they synapse with parallel fibers of granule cells.

Genes annotated directly (2):
- Arcn1 (archain 1 coat protein complex I subunit delta): acts upstream of or within, ISO
- Rere (arginine-glutamic acid dipeptide repeats): acts upstream of or within, ISO

Identifier: GO:0021691
Parent terms: is a anatomical structure maturation; part of cerebellar Purkinje cell layer development; part of cerebellar cortex maturation
